# PMC8322331-41598 2021 94805 MOESM3 ESM.xlsx-b STAT3 UP Assoc transcripts-Gene ID

Organism: Homo sapiens
Source: Enrichr library Rummagene signatures
Set type: gene sets mined from supplementary tables of open-access papers
Resource: https://rummagene.com/

Labelled up (510):
AASDH, ABCA7, ABCD2, ACAA1, ACACA, ACKR3, ACP3, ADAM28, ADAR, ADAT3, ADGRL1, ADI1, AFTPH, AHCTF1, AIFM1, AIM2, AKT2, ALDH16A1, ALKBH3, ANAPC2, ANKRD17, ANKRD33B, ANKRD39, ANKRD42, AP2M1,
AP3B1, APOL1, APOL2, APOLD1, APPL1, ARHGAP11A, ARID1A, ARID5A, ARID5B, ARL5B, ARL6IP5, ASB2, ASXL1, ATF2, ATF3, ATF7IP, ATP5F1D, ATP9B, AUP1, B3GAT3, BANK1, BATF, BBX, BCL2A1, BHLHE40,
BORCS5, BPNT1, BRAF, BRD8, BSCL2, BTBD1, C1RL, CABIN1, CABLES2, CANT1, CAPS2, CAPZA2, CCBE1, CCDC117, CCDC125, CCDC47, CCDC9, CCL18, CCL3, CCL3L1, CCL3L3, CD226, CDK16, CDYL, CEBPZ,
CENPU, CEP135, CEP162, CEP164, CEP95, CFAP54, CFAP69, CFLAR, CGGBP1, CHAMP1, CHEK2, CIRBP, CITED1, CLASP1, CLASRP, CLDN14, CLDND1, CLEC2D, CLHC1, CLTB, CNDP2, COLEC11, COX14, CPEB4, CPSF3,
CRB1, CREB3L2, CREBL2, CREBRF, CRK, CSNK1G2, CSTF2T, CXCR5, CYBC1, CYRIB, CYSRT1, CYTH2, DCAF1, DCP1B, DDB2, DDX25, DDX42, DDX5, DDX55, DEPP1, DHX8, DKKL1, DNAJB1, DNAJB9, DOCK6,
DPAGT1, DTNBP1, DTX3L, DUS3L, DUSP2, DUSP22, EBPL, EDEM2, EFEMP2, EHBP1L1, EHMT1, EIF2B4, EIF3K, EIF4E, ELP2, EMC2, EMD, EML2, EML3, EPG5, EPS15, ERCC2, ERI1, ESS2, ETFBKMT,
ETV6, EXOSC9, FAM228B, FCRL3, FCRL5, FLYWCH1, FOSB, FOXK1, FOXK2, FOXP1, FPGS, G0S2, GADD45B, GAR1, GCLC, GEN1, GLA, GMPPA, GNB1L, GPCPD1, GPR18, GPR180, GPR183, GSTK1, GTSF1L,
HDAC4, HEATR1, HELB, HEMK2, HIKESHI, HINFP, HIVEP1, HNRNPH2, HNRNPU, HNRNPUL1, HPF1, HSCB, HSP90B1, HSP90B2P, HTRA2, IARS2, ICAM1, IDH3A, IER3IP1, IFT172, IFT20, IGF1R, IKZF1, IL12A, IL4I1,
IL6ST, IMMP2L, ING2, INTS10, IQGAP1, IRAK4, IRF1, IRF2, IRF8, IRF9, ITGB1BP1, JAK3, JPT1, JUNB, KANSL1L, KANSL3, KANTR, KCNJ4, KCTD6, KIF16B, KIF20A, KIF2A, KMT5A, KRI1, LAMTOR5,
LAPTM4A, LARGE1, LDAH, LDHA, LENG9, LMNB1, LNPEP, LRRC32, LRRC61, LY96, MAD2L2, MAK16, MAML3, MAN1A1, MAN1B1, MAP1LC3B, MAP1LC3B2, MAP3K13, MAP3K20, MAP4K1, MAST1, MBD2, MBD6, MBNL1, MCL1,
MCTP1, MDM2, MED12L, MED15, MED16, MED26, MGAT4B, MIIP, MNMIP1, MOCOS, MON1B, MORC3, MORN1, MPZL1, MRPS21, MUC1, MVP, MX1, MX2, MYD88, MYO1G, MZF1, NAA11, NAA15, NAA35,
NABP2, NAMPT, NARS1, NDUFA3, NDUFAF6, NDUFAF7, NDUFB4, NDUFC1, NDUFV2, NEDD4L, NF2, NFATC4, NFKB2, NFKBIZ, NIBAN3, NLRX1, NME9, NOA1, NOL10, NOP53, NRDC, NUBPL, NUDCD3, NUDT17, NUDT22,
NUP54, NXT1, OSCAR, OTUD7B, PACC1, PARP9, PDE8A, PGK1, PHYKPL, PIH1D1, PIM2, PISD, PMAIP1, PML, POFUT3, POLR2B, POLR2I, POLR3A, PPFIA1, PPM1F, PPP1R12C, PPP1R15A, PPP1R3B, PPP2R3B, PRDM1,
PRDM15, PRELID3A, PRMT2, PRPF6, PRSS27, PSMB3, PTEN, PTMA, PUS3, PUS7L, PWP1, RAB27A, RAB29, RAB4B, RAB5A, RABGAP1L, RAD51AP1, RALBP1, RANBP1, RASGRF1, RB1CC1, RBM47, RELB, RER1, RFFL,
RGS1, RNF114, RNF151, ROM1, RPL13A, RPL28, RPL34, RPRD2, RPS11, RPS2, RPS27A, RPS5, RPUSD4, RRAS, RTBDN, RTF1, RUNX1, SAMD10, SBNO2, SCAF1, SCAF11, SCAMP1, SCAMP4, SCYL3, SDHD,
SEC11C, SEC14L1, SERF2, SERTAD3, SF3B6, SGMS1, SH2D3C, SIK3, SIRAL1, SKIL, SLAIN1, SLC25A44, SLC2A5, SLC37A3, SLC39A1, SLC39A6, SLC8B1, SLF2, SMARCC1, SMARCC2, SMARCD2, SMC6, SMG1, SND1, SNRNP70,
SNX17, SOCS3, SPINT2, SPRY1, SPRY4, SPTBN4, SQSTM1, SS18L2, SSNA1, SSR1, STAG1, STAT1, STAT2, STAT3, STOML1, STRADA, STT3A, SUB1, SUMO2, SYAP1, SYT7, TAB3, TADA2A, TAF1, TAF1D,
TAF1L, TARS1, TARS2, TBC1D15, TBC1D8, TBCB, TBL1XR1, TCF4, TEAD2, TENT5C, TET1, TFG, THAP7, TIMM8B, TJP3, TM9SF2, TMEM140, TMEM238, TMEM259, TNFAIP1, TNK2, TNRC6B, TOP1, TOR3A, TRAPPC2,
TRAPPC5, TRAPPC9, TRIM28, TRMT2A, TRMT61A, TRNAU1AP, TRPT1, TRPV3, TTBK2, TUBB4A, TUT7, TXNL1, TXNL4A, UBAC1, UBAC2, UBALD1, UBALD2, UBE2D3, UBE2Q1, UBE2S, UBN2, UBR1, UBXN8, USF1, USP3,
USP32, USP6, UVRAG, UVSSA, VMA21, VPS11, VPS4B, VRK3, VWA5A, WDFY2, WDR7, WWOX, XRN2, YIPF1, ZBED5, ZBTB32, ZBTB41, ZBTB7B, ZC3H4, ZC3HAV1, ZCCHC2, ZMAT3, ZMIZ1, ZMYM5, ZNF106,
ZNF260, ZNF292, ZNF324, ZNF324B, ZNF444, ZNF446, ZNF473, ZNF521, ZNF575, ZNF787

Study: PMC8322331
